# CERF complex (GO:0090537)

Organism: Homo sapiens
Source: miEAA, GO Annotations indirect mature

microRNAs (45):
hsa-let-7b-5p, hsa-miR-1-3p, hsa-miR-1253, hsa-miR-125a-3p, hsa-miR-1296-5p, hsa-miR-148b-3p, hsa-miR-151a-3p, hsa-miR-29b-3p, hsa-miR-302a-3p, hsa-miR-302b-3p, hsa-miR-302c-3p, hsa-miR-302d-3p, hsa-miR-302e, hsa-miR-30a-5p, hsa-miR-3125, hsa-miR-3160-3p, hsa-miR-3614-5p, hsa-miR-363-5p, hsa-miR-3665, hsa-miR-372-3p, hsa-miR-373-3p, hsa-miR-3916, hsa-miR-3936, hsa-miR-3978, hsa-miR-4271,
hsa-miR-4311, hsa-miR-4651, hsa-miR-484, hsa-miR-520a-3p, hsa-miR-520b-3p, hsa-miR-520c-3p, hsa-miR-520d-3p, hsa-miR-520e-3p, hsa-miR-520g-5p, hsa-miR-608, hsa-miR-6081, hsa-miR-6716-5p, hsa-miR-6745, hsa-miR-6782-5p, hsa-miR-6859-5p, hsa-miR-6880-5p, hsa-miR-766-5p, hsa-miR-877-5p, hsa-miR-890, hsa-miR-9-5p
